# TCEA1 (transcription elongation factor A1)

Organism: Homo sapiens
Source: RegNetwork

Targets (7):
- EAF2 (ELL associated factor 2)
- GTF2E1 (general transcription factor IIE subunit 1)
- IWS1 (interacts with SUPT6H, CTD assembly factor 1)
- CTDP1 (CTD phosphatase 1)
- POLR2A (RNA polymerase II subunit A)
- CIRSR (corepressor of RBPJ and splicing regulator)
- REXO1 (RNA exonuclease 1 homolog)
